Organism: Xenopus tropicalis
Source: Alliance of Genome Resources disease annotations
Evidence codes: IEA electronic annotation

Associated genes (1):
- prdm8 (PR domain containing 8): implicated via orthology, IEA based on PRDM8 (Hsa)

Disease: progressive myoclonus epilepsy 10
A progressive myoclonus epilepsy characterized by onset of progressive myoclonus, ataxia, spasticity, dysarthria, and cognitive decline in the first decade of life that has material basis in homozygous or compoud heterozygous mutation in the PRDM8 gene on chromosome 4q21.21.
Identifier: DOID:0111445
Synonyms: early-onset Lafora body disease; EPM10; progressive myoclonic epilepsy 10
Parent terms: is a autosomal recessive disease; is a progressive myoclonus epilepsy
